Transcription factor: ZNF275 (zinc finger protein 275)
Species: Homo sapiens
Database: ChEA3 tissue library, ovary
Content: genes co-expressed with the factor in samples of this tissue

Co-expressed genes (300):
TAB3, KLHL4, PRKAR2B, DHCR24, SLC47A1, NR5A2, DPYSL3, ZFAND5, TNFSF11, SLC46A3, APPL2, FKBP5, TCAF1, PORCN, DCAF12L2, HPCAL4, PTGS2, GASK1B, SLC6A6, HSD11B1, ATP1A1, GREB1, NPTX2, C3orf36, PXYLP1,
RTL9, MBOAT4, MFSD6, LCN9, ZEB2, PLP1, KIF13B, RP11-1113L8.2, PRKX, SMARCA1, MAP3K5, HSPG2, GATA6, RGL1, TMEM229A, FOXO1, UGP2, SORBS2, CITED1, SPHKAP, NT5C1A, HSD3B2, SFRP5, PEG3, SLCO2A1,
CUL4B, STAR, GLDN, FOS, WIPF3, ALDH3A2, ELK1, TMEM200A, CCDC69, ST3GAL4, AMOTL1, FOSB, IL6ST, THBS4, RAB11FIP3, CD99, ECE1, NUDT16, RPL17P46, AQP2, TECRL, SIMC1, RP11-815D16.1, SEMA3A, ALAD,
ARHGAP20, MGARP, TMEM229B, RHOU, NPY2R, TMX4, JCAD, INHA, CPM, SDK1, FHOD3, AADAC, CTB-50E14.5, SRPX, NOBOX, JUN, GATA4, ZNF189, HSD3BP1, PCSK6, FLRT2, ITPR1, PWWP3B, ENTPD6, CSDC2,
EGR1, RUNX2, NREP, ADAMTS9, OCRL, ACSL4, PCNX1, RP5-1055C14.6, TMEM164, ADORA2BP1, GPC6, CCKBR, CMAS, RP11-364B14.3, RDX, AC004381.8, CST2, SCARB1, LRRC8A, HS2ST1, CYP11A1, TMEM150C, USP13, ELOVL5, RAB20,
PLA2G4A, RAPGEF4, C2CD2, FNDC4, SUN2, WI2-1896O14.1, GPC1, RP11-809N8.5, CHST3, AOC3, AC013461.1, MRO, ACAN, FGFBP2, ACSS3, RP1-229K20.5, PRRG1, CYP51A1P2, MCL1, ELAPOR2, PKP2, FLVCR2, LINGO2, WASF1, GAPDHP74,
FDX1, ADPRH, RP11-12D5.2, RNF14, EGR2, NR4A1, BMP3, PRKCH, TCAF1P1, AC110754.3, PTPRN, HDC, PLEKHH1, C11orf96, CRISPLD2, TGM4, MERTK, PTGES, BNIP3L, RP11-217F16.1, LRAT, SCD, TOX2, PPP1R15B, MRAP,
NACAD, CYP2AB1P, NSG1, SERINC3, FHIP1B, SCML2P2, CSGALNACT1, GREB1L, HIF1A, NCOA1, AFF2, FRMD8, CCDC6, HSPB3, SLC4A3, MSMO1, RHBDD2, WNK3, CYP51A1, KLF6, KIAA1958, ARMCX3, C1orf141, ZCCHC14, TMEM37,
ESYT2, UBA1, NTS, NR5A1, VCF1, CDC14B, SETDB2, TBC1D9B, DCAF8L2, TFE3, FUT4, CHST7, ACSS1, SEPTIN6, GARIN4, NECAB2, ACP3, TBL1X, GSTA4, LPL, CYP19A1, KCNQ1, ARHGAP6, PTPN21, SMIM3,
NDFIP1, LL0XNC01-37G1.2, TRPC3, PROK1, EGR4, GRAMD1B, DIRAS3, SAMHD1, MMD, ZFP36, WDR44, RP11-446H18.1, STOM, DUSP6, TET3, PHF10, PLXNB3, HMGCR, UBE2FP1, PPM1H, SV2A, PANX1, IRS2, ADAMTS1, ANKRD22,
ARHGEF6, EGR3, UBR3, GRB14, PPM1L, ATP2B4, NAXD, MTCO1P39, HSD17B1, NPR3, KL, SMC6, FAM53B, RP11-3B12.4, MORF4L2, FOSL2, LDLR, BBS12, TCAF2P1, SRPX2, ME2, MEIS3P2, IRAK3, PTPRG, RBP1,
TOM1L2, PCGF5, C1QTNF1, CLCN6, ARL5AP3, RASD1, GNS, TMEM94, SLC7A4, PSD3, NPR2, AASS, CTC-459F4.8, LHCGR, RP1-209B5.2, NKAIN1, MRTFA, HMGCS1, ABCA8, SYN1, PRKCA, HSD3BP2, TMEM120A, BACE1, CITED2
